Curated Gene Ontology annotations of one organism
Evidence codes: ISS sequence or structural similarity

extracellular region (cellular component, GO:0005576)
- P29838 (Genome polyprotein): located in, ISS

host cell cytoplasm (cellular component, GO:0030430)
- P29838: located in, ISS

host cell nucleus (cellular component, GO:0042025)
- P29838: located in, ISS

Organism: Langat virus (strain Yelantsev)
